Melanocytic nevus
Homo sapiens, DisGeNET, all sources

UMLS: C0027962
Class: Neoplastic Process

Score 0.3 or more (4):
BRAF, NRAS, NF1, SUZ12

Score 0.1 to 0.3 (55):
HRAS, PTEN, FGFR3, RAF1, AKT1, ERCC2, KRAS, PTCH1, RIT1, TYR, CDH3, CDKN2A, LYST, CHRNA7, COL3A1, DDB2, ERCC3, ERCC4, ERCC5, ERF, FGFR2, HPS1, IGF2, MC1R, MPL,
TNFRSF11B, PDE4D, PIK3CA, PRKAR1A, PTPN11, RASA2, RRAS, SDHB, SDHC, SDHD, SOS1, SOS2, TP53, XPA, XPC, LZTR1, TP63, PTCH2, EED, TNFRSF11A, SYNGAP1, SEC23B, MRAS, KAT6B, SMARCAL1,
SUFU, RBM28, FKBP10, A2ML1, KLLN

Score below 0.1, mostly text-mined (238):
H3P10, BCL2, BAP1, CCND1, GNAQ, IRF4, KIT, MITF, MYC, RREB1, SLC2A1, TERT, KDM5B, CDKN1A, CDKN2B, CSE1L, CTNNB1, CTNND1, EDN1, EIF4E, MLANA, MAP2, MCAM, KITLG, MKI67,
TRPM1, MTAP, MYB, NGFR, NID1, PAX3, PCNA, PPARG, PRKCB, TP73, VDR, PLA2G6, SOCS1, BCAR1, PRAME, MIB1, ARHGAP24, HSDL1, KHDC3L, NLRP7, MIR21, TMX2-CTNND1, PLIN2, PARP1, ADRB2,
ALCAM, AQP1, AQP3, STS, ATP2A2, BAD, TSPO, CASP6, MS4A1, CD34, CD44, CDH1, CDK4, CDK6, CKS1B, CREBBP, VCAN, CTSD, CYP24A1, GADD45A, DDIT3, NQO1, DMBT1, DNM1, DUSP3,
EGFR, EIF2S1, ELAVL2, EPHB2, ERBB2, ESR2, ETS1, EZH2, PTK2B, FGF2, G6PD, GABPA, GALK1, GH1, GJB2, GPC3, GLB1, GSN, GTF2H1, GZMB, HCCS, HCL2, HDAC1, HIF1A, HLA-E,
HLA-G, HOXA1, HSPA8, HSPB1, HSPB2, HSP90AA1, ICAM1, IFN1@, IFNA1, IFNA2, IFNA13, IFNA17, IGFBP7, IL1B, CXCL8, IL10, IL18, IRF6, ITGAX, KISS1, LGALS3, LGALS9, LRP2, MAGEA1, MAOA,
MMP1, MMP9, CITED1, MSH2, MT1A, MT-CO2, NFE2L2, NME1, NOS2, NRF1, OCA2, PAM, PAX4, PAX9, PKD1, PKM, PLP2, MAPK1, MAP2K7, HTRA1, PTAFR, PTGS2, PVT1, RAC1, RAG2,
OPN1LW, RHCE, S100A6, SHOX, SOX10, SPARC, STK11, TFAP2A, TGFBR2, TLR4, TSPAN8, XRCC3, COIL, MIA, RECK, NOP14, NRP2, SQSTM1, MCM3AP, HSPB3, CD163, ABCG2, CLOCK, GAB2, RBX1,
KIF20A, MRPL28, KHDRBS1, NES, PPP1R13L, SUB1, METAP2, UBE2C, RASSF1, PHLDA1, ZHX2, CARD8, PLXND1, SYNE1, DICER1, AMACR, NUP62, CADM1, POT1, LRIT1, NXT1, PYCARD, ERVW-1, NSDHL, LINC00328,
DCTN4, SIRT6, IL23A, KRT20, XAF1, PAG1, SLC12A9, CTNNBIP1, PCBP4, SLURP1, BIRC7, SHCBP1, CLPTM1L, MAGED4B, AMN, ESPN, SLAMF9, CKS1BP7, REXO6P, SASS6, DPH3, RTL1, HAGLR, MIRLET7C, MIR143,
MIR155, MIR200C, MIR210, MIR211, MIR34A, MIR373, MIR510, UCA1, MAGED4, AD12, MTCO2P12, LOC110806263, H3P9
